polycythemia vera
Homo sapiens, DISEASES (Jensen lab), knowledge channel; confidence from 1 to 5

A myeloproliferative neoplasm characterized by erythroid hyperplasia, myeloid leukocytosis, thrombocytosis, and splenomegaly.

Identifier: DOID:8997
Synonyms: ACQUIRED POLYCYTHEMIA VERA; chronic erythremia; erythremia; erythremias; Osler-Vaquez disease; Osler-Vaquez syndrome
Parent terms: is a primary polycythemia; is a leukemia; is a myeloproliferative neoplasm

Genes annotated directly (2):
- JAK2 (Janus kinase 2): confidence 5, MedlinePlus
- TET2 (tet methylcytosine dioxygenase 2): confidence 5, MedlinePlus
